# MP:0008396 abnormal osteoclast differentiation

Organism: Mus musculus
Source: Enrichr library MGI Mammalian Phenotype 2017
Set type: genes associated with a phenotype

Genes (72):
- Adam8 (a disintegrin and metallopeptidase domain 8)
- Adrb2 (adrenergic receptor, beta 2)
- Ank (progressive ankylosis)
- Atp2a2 (ATPase, Ca++ transporting, cardiac muscle, slow twitch 2)
- Atp6v0d2 (ATPase, H+ transporting, lysosomal V0 subunit D2)
- Atp6v1h (ATPase, H+ transporting, lysosomal V1 subunit H)
- Camk4 (calcium/calmodulin-dependent protein kinase IV)
- Ccr2 (C-C motif chemokine receptor 2)
- Cd40lg (CD40 ligand)
- Cd44 (CD44 antigen)
- Cd47 (CD47 antigen (Rh-related antigen, integrin-associated signal transducer))
- Cebpb (CCAAT/enhancer binding protein beta)
- Cldn18 (claudin 18)
- Clec2d (C-type lectin domain family 2, member d)
- Cnot3 (CCR4-NOT transcription complex, subunit 3)
- Csf1 (colony stimulating factor 1 (macrophage))
- Csf1r (colony stimulating factor 1 receptor)
- Dkk2 (dickkopf WNT signaling pathway inhibitor 2)
- Esrra (estrogen related receptor, alpha)
- Fblim1 (filamin binding LIM protein 1)
- Fos (Fos proto-oncogene, AP-1 transcription factor subunit)
- Fosl2 (fos-like antigen 2)
- Gab2 (growth factor receptor bound protein 2-associated protein 2)
- Gpc3 (glypican 3)
- Gpr55 (G protein-coupled receptor 55)
- Gpr68 (G protein-coupled receptor 68)
- Gsn (gelsolin)
- Hivep3 (human immunodeficiency virus type I enhancer binding protein 3)
- Id1 (inhibitor of DNA binding 1, HLH protein)
- Igf2 (insulin-like growth factor 2)
- Il17rb (interleukin 17 receptor B)
- Il20ra (interleukin 20 receptor, alpha)
- Il6 (interleukin 6)
- Il6st (interleukin 6 signal transducer)
- Inpp4b (inositol polyphosphate-4-phosphatase, type II)
- Inpp5d (inositol polyphosphate-5-phosphatase D)
- Irs1 (insulin receptor substrate 1)
- Jdp2 (Jun dimerization protein 2)
- Lep (leptin)
- Lepr (leptin receptor)
- Lif (leukemia inhibitory factor)
- Ly6a (lymphocyte antigen 6 family member A)
- Nfkb2 (nuclear factor of kappa light polypeptide gene enhancer in B cells 2, p49/p100)
- Nlrp3 (NLR family, pyrin domain containing 3)
- Nos1 (nitric oxide synthase 1, neuronal)
- Nos2 (nitric oxide synthase 2, inducible)
- Notch2 (notch 2)
- Pdk4 (pyruvate dehydrogenase kinase, isoenzyme 4)
- Plcg2 (phospholipase C, gamma 2)
- Ccn3 (cellular communication network factor 3)
- Ptger2 (prostaglandin E receptor 2 (subtype EP2))
- Ptger4 (prostaglandin E receptor 4 (subtype EP4))
- Ptgs2 (prostaglandin-endoperoxide synthase 2)
- Ptpre (protein tyrosine phosphatase receptor type E)
- Rassf2 (Ras association (RalGDS/AF-6) domain family member 2)
- Rgs10 (regulator of G-protein signalling 10)
- Runx2 (runt related transcription factor 2)
- Sh3bp2 (SH3-domain binding protein 2)
- Sqstm1 (sequestosome 1)
- Stat1 (signal transducer and activator of transcription 1)
- Syk (spleen tyrosine kinase)
- Tlr4 (toll-like receptor 4)
- Tmem178 (transmembrane protein 178)
- Tmem64 (transmembrane protein 64)
- Tnfrsf11a (tumor necrosis factor receptor superfamily, member 11a, NFKB activator)
- Tnfrsf11b (tumor necrosis factor receptor superfamily, member 11b (osteoprotegerin))
- Tob2 (transducer of ERBB2, 2)
- Traf6 (TNF receptor-associated factor 6)
- Tyrobp (TYRO protein tyrosine kinase binding protein)
- Vcp (valosin containing protein)
- Was (Wiskott-Aldrich syndrome)
- Xylt1 (xylosyltransferase 1)
